Organism: Canis lupus familiaris
Source: Gene Ontology annotations
Aspect: molecular function
Evidence codes: IEA electronic annotation

Genes annotated directly (2):
- PDZD8 (PDZ domain containing 8): enables, IEA
- SELENON (selenoprotein N): enables, IEA

GO term: mitochondrion-endoplasmic reticulum membrane tether activity
The binding activity of a molecule that brings together a mitochondrial outer membrane and an ER membrane either via membrane lipid binding or by interacting with a mitochondrial outer membrane protein, to establish or maintain the localization of the mitochondrion.
Identifier: GO:0140474
Synonyms: endoplasmic reticulum-mitochondrion membrane adaptor activity; endoplasmic reticulum-mitochondrion membrane tether activity; ER-mitochondrion membrane adaptor activity; ER-mitochondrion membrane tether activity; mitochondrion-endoplasmic reticulum membrane adaptor activity; mitochondrion-ER membrane adaptor activity
Parent terms: is a endoplasmic reticulum-organelle membrane tether activity
